# GATA3 (GATA binding protein 3) (part 2 of 8)

Organism: Homo sapiens
Source: UniBind robust binding sites
Method: ChIP-seq peaks with a well-placed motif match, within 1000 bases of a transcription start site; from most of the collection's experiments

Genes with a site, most supported first, continued:
DRC12, ZBTB44, NTM-AS3, DCP1B, AC005342.1, ITFG2-AS1, ITFG2, ENSG00000258325, LPAR5, NECAP1, ENSG00000279865, ERP27, DENND5B, DENND5B-AS1, ENSG00000280054, SENP1, RNU6-1273P, ACVRL1, ACVR1B, AC068888.2, SMUG1, ENSG00000290896, SLC35E3, ENSG00000257287, PGAM1P5,
IGF1, MIR3652, AC079385.3, ERP29, TPCN1, AC125603.4, PLA2G1B, UBC, FBRSL1, RNA5SP379, LOC124903135, PARP4, HSPH1, EXOSC8, ENSG00000215483, LPAR6, ENSG00000275559, ENSG00000176124, ENSG00000233672, GAPDHP22, ENSG00000279237, ARHGEF7, ZNF219, TRAJ30, OXA1L,
OXA1L-DT, AJUBA, BAZ1A-AS1, SEPTIN7P1, TRAPPC6B, VCPKMT, DMAC2L, GNG2, DACT1, LINC03033, LINC01303, LOC124903342, EIF2B2, GALC, TDP1, EFCAB11, ENSG00000259053, ENSG00000257275, ENSG00000258511, GABRB3, FMN1, UBR1, B2M, AC051619.8, LOC124900354,
MYO1E, ENSG00000240163, AC107241.1, TPM1, AC007950.1, SNX1, RAB11A, NEO1, LOC105370921, RNU1-77P, FAM234A, CLCN7, NAGPA, LOC100421173, CLN3, ENSG00000261832, AC135050.4, AC093520.1, BRD7, SLC12A3, AC018552.3, SLC12A4, CYB5B, IL34, LINC01572,
AC092130.1, GCSH, ENSG00000284512, RNU6-1191P, AC105429.1, TIMM22, MNT, TRPV3, CAMTA2, AC004771.3, ENSG00000262678, ALOXE3, LOC124903931, ENSG00000279660, AC004702.1, AC061975.1, ENSG00000264029, AC104984.1, TLK2P1, ZNHIT3, ORMDL3, LRRC3C, AC090844.2, AC004231.3, ENSG00000279602,
FZD2, NMT1, MRPS23, PRR11, SKA2, BCAS3, ENSG00000265262, AC005972.3, AC005828.4, CYB561, PRKAR1A, SRP68, CSNK1D, ENSG00000287737, HEXD, OGFOD3, AP001025.1, ENSG00000264644, ABHD3, MAPRE2, ENSG00000277907, RELCH, PIGN, ENSG00000266304, AC103808.2,
LOC105372209, TMEM259, RNU6-2, AC012615.5, SIRT6, ANKRD24, STXBP2, RAD23A, LYL1, ZSWIM4, CASP14, UCA1, AC008764.5, AC010463.3, ZNF826P, ZNF91, ZNF254, ZNF146, ZNF565, WDR87, COQ8B, EGLN2, ARHGEF1, ZNF221, QPCTL,
SNRPD2, ZNF615, PPP6R1, ZNF579, ZNF773, ERVK3-1, AC007463.1, RPL30P3, ENSG00000242136, GRHL1, TP53I3, CENPA, RNU6-951P, PIGF, KCNK12, ENSG00000237887, AC092567.1, ENSG00000288986, PCBP1-AS1, IL18R1, ENSG00000256637, TMEM87B, PSD4, EN1, ENSG00000286873,
CCNT2, ENSG00000224043, ACVR1, ENSG00000278924, STAT1, CFLAR-AS1, ALS2, SNORD70B, IDH1, ABCA12, LINC02862, XRCC5, AC073321.1, MIR3131, ASIC4, KCNJ13, DEFB132, TRIB3, SIRPG, SNRPB, AL133396.2, AL121890.5, KAT14, DTD1, CST7,
BCL2L1-AS1, ENSG00000214200, TP53INP2, AL035420.3, SNAP23P1, PELATON, APCDD1L-DT, AL357033.3, ENSG00000277496, SAMSN1-AS1, MIR155, HEMK2, RUNX1-AS1, LCA5L, MX2, COL6A1, MCM3AP, YBEY, USP18, ENSG00000254308, LOC124900476, IFT27, LMCD1, ENSG00000227110, FANCD2,
ENSG00000291078, VGLL4, CCDC174, SGO1, ENSG00000231304, UBE2E1, NEK10, CLASP2, EEF1A1P24, ENSG00000227245, CCR3, AC096920.1, FOXP1, STX19, ST3GAL6, ABHD10, ZBTB20, LRRC58, MARK2P19, CPNE4, MRPS22, RNF7, ENSG00000285558, U2SURP, U2SURP-AS1,
RPS17P10, ENSG00000244541, ENSG00000240875, ACTL6A, AC012081.1, PARL, RPSAP31, ENSG00000283765, RNU6-1105P, GPS2P2, TP63, TNK2, ENSG00000224614, LINC00885, ENSG00000289219, ENSG00000232065, DRC9, ZNF141, ENSG00000248564, ENSG00000251535, AC079140.6, ZNF721, ADGRA3, PGCKA1, LNX1,
AC096588.1, ENSG00000249686, PARM1-AS1, HNRNPDL, AFF1, C4orf36, HERC3, CCSER1, ENSG00000250740, CYP2U1-AS1, GAR1, GAR1-DT, LINC02945, ARSJ, USP38-DT, AC080078.1, FBXW7, ACSL1, ENSG00000250106, AC026785.3, LOC100533667, LINC02103, IL7R, NIPBL-DT, LINC02057,
ADAMTS6, TBCA, ENSG00000251675, MIR9-2, ENSG00000251026, STARD4-AS1, EPB41L4A-AS3, SEMA6A, SEMA6A-AS2, LOC124900192, LINC02240, TCOF1, ATOX1, HAVCR2, ENSG00000247699, AC008429.3, ENSG00000246334, DDX41, ZNF354A, LINC01962, ENSG00000250222, MIR4638, ENSG00000289842, ENSG00000285219, TFAP2A,
C6orf62, H4C1, H3C2, H2BC5, ENSG00000289117, HMGN4, ABT1, H2AC15, LOC124901506, ZSCAN31, ENSG00000290051, HMGA1, AL033519.5, FKBP5, ENSG00000226976, ZFAND3-DT, ZFAND3, TAF8, ENSG00000231881, GCLC, NPM1P36, LOC124900229, IRAK1BP1, AL078599.2, RNU6-117P,
ENSG00000287044, LINC02534, CEP85L, ENSG00000226149, ARHGAP18, LINC02539, STX11, RMND1, ENSG00000146521, AC073957.2, TNRC18, ENSG00000290091, LINC02981, NOD1, TRPC6P10, GTF2IRD2B, HSPB1, ENSG00000232756, ENSG00000281008, FAM133B, ENSG00000228393, LOC124900246, ENSG00000272619, ABCB8, FASTK,
ENSG00000214106, DEFB136, MTUS1, RNU6-892P, INTS9, HMBOX1, AP3M2, CHRNA6, ENSG00000286837, THAP1, POMK, ATP6V1H, LYN, SBSPON, RBIS, TMEM64, LOC124906712, RUNX1T1, ENSG00000229625, AP003472.2, YWHAZ, LRP12, MTCO1P47, SAMD12, ENSG00000253438,
ENSG00000243402, NDRG1, LOC100130801, APTX, DCAF10, PIP5K1B, CARNMT1, LOC124902324, ENSG00000254483, SUGT1P4-STRA6LP, HEMGN, AL359710.1, ZNF462, SUSD1, FAM225B, WHRN, CUTALP, ARSL, TBL1X, RAB9A, ENSG00000276940, MIR223HG, MIR374A, ENSG00000277922, BRWD3,
LOC124905202, CHM, ENSG00000229946, RPL18AP14, XIAP, FAM50A, PIGV, ENSG00000228589, RNF19B, NCDN, KIAA0319L, AGO3, CSF3R, TRIT1, AL356379.2, NFYC, YBX1, ENSG00000285728, LOC107984948, RAD54L, CYP4Z2P, ENSG00000290013, TM2D1, DEPDC1-AS1, RABGGTB,
LINC01555, RN7SKP272, ENSG00000223896, PALMD, VAV3, BCAS2, DENND2C, TRIM45, RNVU1-15, RNVU1-2A, TDRKH-AS1, PRR9, PBXIP1, MIR9-1, AL590666.5, SMIM42, PEX19, CD48, GORAB, DARS2, LINC02803, LOC124904756, ENSG00000289432, RNA5SP71, AL138778.1,
ZBTB41, ENSG00000229747, LAD1, AC119427.1, ATP2B4, DSTYK, AC244034.2, FLVCR1, FLVCR1-DT, LINC02869, AC096642.1, CAPN8, ENSG00000221406, PYCR2, ENSG00000255835, H2BC27P, LINC02815, ENSG00000288862, LOC124904546, ENSG00000289057, ARID4B, GGPS1, TBCE, EDARADD, MTR,
ZBTB18, SH3BP5L, MIR3124, ZMYND11, ENSG00000287023, FBH1, ANKRD16, CDC123, ENSG00000237540, DCLRE1C, ARHGAP21, WAC, LINC01264, ENSG00000230555, MSMB, CTNNA3, LRRC20, RNU6-883P, PRXL2A, SH2D4B, PTEN, LIPM, KIF11, MMS19, UBTD1,
HOGA1, ENSG00000249967, ACTR1A, STN1, GSTO1, MXI1, ATE1, TRIM6, PIK3C2A, LIN7C, BDNF-AS, RCN1, PDHX, APIP, AMBRA1, CNOT12, RTN4RL2, TMEM258, MIR611, FEN1, SNORD30, LOC124900306, SNORD28, BANF1, EIF1AD,
FADD, EED, ENSG00000288809, ENSG00000279733, NAALAD2, ENSG00000279454, CEP57, CCDC82, LOC102723838, ZC3H12C, CLDN25, CEP164, AP000892.1, TTC36-AS1, MIR100HG, ENSG00000274197, ENSG00000255155, LINC02730, AP000911.1, WNK1, AC125494.2, SLC2A3, RPS20P28, CLEC12B, TMEM52B,
GABARAPL1, DDX47, ST8SIA1, ALG10B, KIF21A, ABCD2, AC008147.2, ENSG00000274817, ENSG00000277129, PA2G4, CDK4, LEMD3, LOC124902953, HMGA2, ENSG00000289595, TPH2, OSBPL8, ENSG00000257526, LOC105369908, SOCS2, SOCS2-AS1, METAP2, CDK17, SART3, SSH1,
ENSG00000257683, HSPB8, PXN, RNF34, LINC01089, BCL7A, ENSG00000257097, ZCCHC8, AC127002.2, ENSG00000280381, LINC00426, AL353648.1, ENSG00000286286, ENSG00000271216, EPSTI1, SMIM2-AS1, NUFIP1, GPALPP1, ENSG00000276089, RNU7-88P, PCDH9, DNAJC3, DNAJC3-DT, TRAV14DV4, TRAJ27,
TRAJ5, EMC9, LINC03199, AL355112.1, RNU6-8, CFL2, MIR4503, FANCM, ENSG00000258537, PSMA3-AS1, PCNX4, PCNX4-DT, SIX4, SLC8A3, ALDH6A1, LINC02288, ENSG00000275198, GSKIP, TJP1, ENSG00000288726, EMC7, PGBD4, SRP14, SRP14-DT, AC020661.4,
SNAP23, MAPDA, LCMT2, SHF, ENSG00000235390, AFG2B, ENSG00000259602, COPS2, ENSG00000259467, RNA5SP394, TRPM7, LOC128092252, TMOD3, AC018926.1, ENSG00000273721, AC007950.2, RNU6-1, ARID3B, SCAPER, CHRNA5, MTHFS, AC015871.7, ABHD17C, STARD5, ENSG00000291159,
AC012291.2, MIR548AP, SEMA4B, AC118658.1, SNORA3C, ENSG00000259899, MIR365A, NDE1, LOC124903658, SH2B1, AC133550.3, KCTD13, ENSG00000247735, VKORC1, ENSG00000255439, AGGF1P4, HDIP1, AC007493.2, FTO, ENSG00000279764, MATCAP1, SLC7A6, NOB1, CMTR2, TAT-AS1,
PSMD7-DT, AC009139.1, ENSG00000260643, AC009148.1, GAN, METTL16, AC135178.4, ZNF18, UBB, SMCR8, TOP3A, AKAP10, SPECC1, ENSG00000265453, LOC101927018, SLC6A4, MIR4733HG, MIR4733, LIG3, ENSG00000279199, KRT23, ENSG00000278954, CNP, ENSG00000267446, MIR5089,
HOXB3, HOXB-AS3, ZNF652, ZNF652-AS1, AC009720.1, ENSG00000278963, HEATR6, USP32, AC005828.3, ENSG00000279361, AC097641.2, SLC16A5, H3-3B, MFSD11, RBFOX3, ENDOV, NPLOC4, TSPAN10, MYL12B, MYL12-AS1, IGLJCOR18, LOC124904242, PTPRM, MTCL1, LDLRAD4,
TTC39C, AC007922.3, ENSG00000278986, LINC01901, AC090409.1, ZNF407, PLEKHJ1, SF3A2, MIR6789, TIPE1, NDUFA11, ENSG00000267740, CRB3, PNPLA6, ENSG00000267986, OLFM2, ICAM5, SMARCA4, YJU2B, CYP4F2, TPM4, SIN3B, ZNF43, RNA5SP470, AC008738.3,
AC008738.5, LSR, RASGRP4, SYCN, ITPKC, CYP2S1, HNRNPUL1, RPS19, ZNF234, ENSG00000289428, CLASRP, MARK4, ERCC1, CALM3, PPP5D1P, AC022154.1, ENSG00000268581, ZNF880, ENSG00000291131, ZNF765, ZNF551, ENSG00000269026, ZBTB45, ENSG00000289191, ID2,
LOC100506474, ITSN2, SUPT7L, SLC4A1AP, ENSG00000277035, MEMO1, LINC03063, SOS1, CHAC2, ERLEC1, ENSG00000115239, SPTBN1, AC012368.1, ENSG00000260101, LINC01800, SNRPG, PAIP2B, OR7E102P, IL18RAP, AC007278.2, AC093675.1, SLC20A1, ENSG00000237753, DBI, C2orf76,
LRP1B, RND3, ENSG00000228837, ITGB6, RPEP5, LOC105373757, PDE1A, ENSG00000213601, AC005540.1, LINC01825, ENSG00000225979, FAM117B, ATIC, RPL37A-DT, LOC105373888, CUL3, PTMA, EIF4E2, TIGD1, MIR5001, HJURP, AGAP1-IT1, FAM110A, SNPH, AL117335.1,
ENSG00000274949, RPS4XP2, CDS2, RNU1-55P, ENSG00000273998, RNU1-23P, ENSG00000274173, EFCAB8, ENSG00000237662, RBM39, ENSG00000289872, RALGAPB, PPP1R16B, PLTP, CSE1L, CSE1L-DT, UBE2V1, ENSG00000286155, RBMX2P1, LINC00160, ENSG00000159216, B3GALT5, DSCAM-AS1, FAM3B, ENSG00000227702,
LINC00112, LINC00479, PDXK, ADA2, AC007326.2, LOC107985532, IGLVV-58, HPS4, CHEK2, XBP1, APOL6, TNRC6B, PACSIN2, CRBN, OGG1, HRH1, GLB1, TMPPE, ABHD5, CXCR6, KIF9, KLHL18, DHX30, RPS27P30, FBXW12,
CCDC51, TMA7, SHISA5, MAPKAPK3, RPL29, ENSG00000280003, ARHGEF3, RPS8P5, SCAANT1, UBA3, ARL6IP5, MIR1284, NSUN3, DHFR2, ENSG00000290819, ENSG00000175841, ENSG00000244119, ALCAM, ATP6V1A, NAA50, AC108693.2, ACP3, MSL2, ARMC8, ESYT3,
NMNAT3, RPL31P21, TFDP2, PLOD2, ANKUB1, RNF13, RAP2B, SERPINI1, RPL22L1, EIF5A2, AC061708.1, ABCF3, ENSG00000197099, ENSG00000214145, XXYLT1, MUC20, RPL35A, KLF17P2, ENSG00000288940, ENSG00000289761, RNU6-652P, ENSG00000290407, COX18, CXCL8, CNOT6L,
ENSG00000239793, AC092542.1, ENOPH1, SEC31A, THAP9, THAP9-AS1, ARHGAP24, MIR5705, ENSG00000249262, ENSG00000243280, ENSG00000249311, RAB33B, RAB33B-AS1, MGST2, SCOC, GUSBP5, ENSG00000151611, TMEM131L, FNIP2, KLHL2, GALNT7, ENSG00000248537, RPL5P14, MTMR12, RAI14,
SELENOP, AC008875.1, AC112198.3, GPBP1, AC008786.1, ANKDD1B, AP3B1, XRCC4, TMEM167A, RN7SKP34, MIR2277, SLF1, KIAA0825, AC025766.1, RNA5SP192, ENSG00000288758, HNRNPA0, HSPA9, CTNNA1, ENSG00000249215, AC005618.1, ENSG00000249881, YIPF5, SLC26A2, MIR378H,
SGCD, NPM1, CREBRF, LINC01411, TRIM41, LOC102723944, LINC01600, LINC02521, TGILR, AL162718.1, ENSG00000285216, ENSG00000234261, ENSG00000232947, KIAA0319, LINC02828, H1-5, ENSG00000273712, ENSG00000289467, ZSCAN23, ENSG00000224157, LINC02569, ZBTB22, ENSG00000288879, FANCE, BRPF3,
ENSG00000246982, PPIL1, VEGFA, RNU7-65P, CENPQ, MMUT, ENSG00000226803, PTP4A1, AL135905.1, LOC128125822, ELOVL4, TTK, ME1, ATG5, FOXO3, ARMC2, RNY3P11, Z97989.1, RSPH4A, MAN1A1, AL078600.1, RNU2-8P, BMPR1AP1, RPL21P67, LINC01013,
BCLAF1, LOC124901408, MAP7, MAP7-AS1, LOC102723690, SNORD28B, LOC124901449, ERMARD, DYNLT2, AC093734.1, ACTB, CRPPA, RAPGEF5, LINC03007, FKBP14, MIR550A1, MIR550B1, LSM5, AVL9, RPL7AP78, NT5C3A, ENSG00000270889, TRGJP, TARP, PKD1L1,
CCT6A, PSPH, ENSG00000290729, PHTF2, COX6A1P7, CYP51A1-AS1, AC000065.1, PNPLA8, ENSG00000004866, SPAM1, ARF5, AHCYL2, TRBV12-2, NOBOX, ATP6V0E2, ATP6V0E2-AS1, SMARCD3, AC005486.1, LINC02950, ENSG00000279271, AC100861.2, ELP3, LOC107986935, AC124067.1, GPAT4,
ENSG00000253133, TGS1, TMEM68, SDR16C5, TTPA, EYA1, PKIA, AC009812.1, OSGIN2, GEM, TP53INP1, NIPAL2, RGS22, PABPC1, ENSG00000241385, MED30, LOC124902027, HSF1, AL136980.1, RPL23AP57, ENSG00000288876, NDUFB6, UBAP2, ENSG00000288949, ZNG1E,
ENSG00000268364, TRPM6, PCA3, EPB41L4B, ECPAS, TNFSF15, TNFSF8, ENSG00000233516, C5, CNTRL, PDCL, RPL35, ARPC5L, GLE1, LOC124902301, CCDC187, CLCN4, PPEF1-AS1, USP9X, MAOA, KCND1, BMI1P1, NONO, SLC25A53, LAMP2,
FRMD7, HS6ST2, LINC02243, AL645608.4, ENSG00000288816, LZIC, NMNAT1, AL357140.2, KIF1B, CFAP107, AL137802.2, ENSG00000285853, PITHD1, ELOA-AS1, PNRC2, MED18, LCK, GPR199P, THRAP3, NASP, ENSG00000289407, BEND5, RNF11, RNA5SP48, AL606760.2,
AL513166.1, ENSG00000287647, SAMD13, PKN2-AS1, ABCA4, LINC01787, SLC71A1, ENSG00000288826, EPS8L3, LAMTOR5-AS1, ST7L, MAB21L3, AL136376.1, TTF2, ENSG00000233586, AC246785.3, RNVU1-27, ENSG00000206828, LINC00869, CIART, ENSG00000289041, PRUNE1, POGZ, CRCT1, SPRR3,
GATAD2B, AQP10, ASH1L, MSTO1, AL353807.2, SEMA4A, PMF1, PMF1-BGLAP, TSACC, CCT3, SH2D2A, OR10T1P, AIM2, CFAP45, MIR4259, ATP1A4, COPA, NCSTN, RNU4-42P, KLHDC9, NDUFS2, AL592295.4, AL592295.5, RPS23P10, DUSP12,
RGS5, PBX1-AS1, MPC2, CEP350, AL353708.1, OVAAL, TSEN15, CFH, RIDAP1, DDX59, TMEM9, MGAT4EP, TRAF3IP3, AL034351.3, ENSG00000283952, RPS6KC1, BPNT1, ENSG00000229399, SPRTN, COA6, COA6-AS1, AL160408.2, ENSG00000227854, ADH5P3, FH,
ENSG00000272865, RPL35AP6, ZNF670-ZNF695, ZNF670, RNU6-889P, AL513303.1, MANCR, PRPF18, AL158211.2, AL158211.4, PRTFDC1, AL512598.1, ENSG00000285859, ENSG00000237936, ENSG00000289412, NRP1, ATP6V1G1P4, ENSG00000226808, CSTF2T, MBL2, ENSG00000227121, ENSG00000233805, CCDC6, ARID5B, KIFBP,
NEUROG3, LOC101929021, SAR1A, ENSG00000229097, DDIT4-AS1, SEC24C, LOC124902453, RNA5SP321, POLR3A, GHITM, ENSG00000237205, ENSG00000289512, TNKS2, BTAF1, CPEB3, ACSM6, ANKRD2, R3HCC1L, NOLC1, ENSG00000232728, XPNPEP1, SMNDC1, NHLRC2, DCLRE1A, CHST15,
RPS27P18, AL589787.2, EBF3, ZNF195, XNDC1CP, NUP98, PGAP2, RHOG, ENSG00000236248, OR52U1P, SMPD1, IPO7, ADM, EIF4G2, LOC101928053, AC013549.3, CYP2R1, PLEKHA7, ENSG00000290957, SAAL1, ENSG00000255254, MRGPRX2, NAV2-AS3, METTL15, TSPAN18,
AP000781.1, LPXN, GLYATL2, PLAAT3, FAM89B, CFL1, C11orf24, LOC105369363, SPCS2, XRRA1, NDUFC2, NDUFC2-KCTD14, ALG8, LINC02728, AP000893.2, AP003059.2, RAB38, SMCO4, ALKBH8, AP002755.1, UBE4A, IFT46, ENSG00000255239, COX7CP3, VPS11,
LOC124902769, ENSG00000289124, RNU2-35P, AC005912.2, CLSTN3, GOT2P3, ETV6, RN7SL67P, IRAG2, AC019209.2, ERGIC2, ENSG00000260943, PPHLN1, ZCRB1, SLC38A2, ENSG00000197376, MIR1293, TMT1A, NR4A1, ATF7, ATF7-NPFF, ITGA7, MYL6, MYL6B-AS1, LOC390332,
DDIT3, LINC03235, ENSG00000257668, RNU6-279P, USP15, MIR6125, RXYLT1, ENSG00000255866, SAXO6, FRS2, AC123905.1, TBC1D15, ATXN7L3B, NAP1L1, AC010201.1, AC090016.1, ENSG00000245904, ENSG00000257512, PLXNC1, NDUFA12, PAFAH1B2P2, TMPO, TMPO-AS1, SCYL2, DEPDC4,
RPL9P24, UQCC6, ATP2A2, AC078880.1, RNU4-1, C12orf43, B3GNT4, MIR4304, PITPNM2-AS1, PITPNM2, SBNO1-AS1, SBNO1, MIR8072, ENSG00000236953, AL354674.1, AL627232.1, ALG5, TRPC4, ENSG00000287477, NAP1L4P3, CYSLTR2, FNDC3A, AL161421.1, ENSG00000223724, INTS6,
ENSG00000279754, DOCK9, MCF2L, TRDV1, TRAV41, TRAJ4, TRAJ3, LRP10, PRMT5, PRMT5-DT, ENSG00000270433, DTD2, BRMS1L, AL162311.3, LINC00639, MIA2, LRFN5, LOC100422641, ENSG00000289531, AL365295.1, MIR4308, ARID4A, SLC38A6, SYNE2, PLEKHG3,
CCDC196, AC005280.1, AF107885.2, TMED8, SAMD15, STON2, HISLA, AL139193.1, DGLUCY, LINC01550, LINC02314, PPP2R5C, ENSG00000215296, ZNF770, TSLIG3B, RASGRP1, FSIP1, LOC105370941, KNL1, DNAJC17, ZFYVE19, AC090527.3, BLOC1S6, ENSG00000260170, SPPL2A,
RNU6-90P, PYGO1, ENSG00000199730, PIAS1, ARIH1, ENSG00000261423, LOXL1-AS1, ENSG00000254779, LOC105370947, MIR9-3HG, MIR3174, AC106028.2, AC106028.4, ENSG00000288872, AC015660.5, HBA1, ANTKMT, HAGH, FAHD1, MEIOB, LOC105371062, RNU7-63P, ENSG00000261617, SNX29, NPIPB2,
AC010401.1, MOSMO, AC092119.3, ATXN2L, CDIPT, CDIPTOSP, AC120114.2, AC106782.5, SEPTIN1, SEPHS2, MIR762HG, ITGAM, OGFOD1, NUDT21, LOC388282, ENSG00000245768, PDP2, CBFB, LOC102723786, AP1G1, ATXN1L, AC009127.1, TMPOP2, WWOX, AC046158.2,
ENSG00000260479, MBTPS1, ENSG00000260018, MAP1LC3B, AC138512.1, INPP5K, PITPNA-AS1, ZNF594, ZNF594-DT, CHRNB1, ALOX12B, MIR4314, ENSG00000288993, KRABD2, RPL26, ENSG00000263809, ENSG00000289910, LINC00670, RPS2P57, VTN, FLOT2, AC024267.6, MYO18A, AC023389.1, SSH2,
ZNF830, SLFN12L, GAS2L2, AATF, RPL23, SNORA21, RPL19, MED1, LINC00974, HSD17B1, RND2, RNU6-406P, MIR2117HG, MIR2117, HEXIM2, ENSG00000224505, ENSG00000229944, H1-9P, ENSG00000249406, MBTD1, TOM1L1, VEZF1, MIR21, ENSG00000267416, LOC100996660,
AC025048.7, ENSG00000289587, AC005495.2, ENSG00000266501, AC064805.1, FDXR, AC087749.2, LOC105274304, MIR636, LOC400622, SCAT1, CCDC57, AP000864.1, NDUFV2, GNAL, RNMT, ENSG00000265015, ENSG00000289624, RBBP8, AC090912.1, MIR4741, SS18, CDH2-AS1, DSC2, ENSG00000265888,
RNF138, ENSG00000265008, ENSG00000279250, MIER2, AC005944.1, KDM4B, TRIP10, GPR108, ZNF561-AS1, ICAM4, ENSG00000289985, ENSG00000213297, ZNF625, CYP4F3, ENSG00000288618, ELL, ZNF675, ZNF681, ENSG00000269811, ENSG00000279971, LRFN3, ZNF850, SPINT2, CCNP, SERTAD3,
SERTAD3-AS1, RABAC1, PAFAH1B3, PRR19, ZNF296, GEMIN7, GIPR, LOC105372424, PPP5C, NPAS1, FUZ, POLD1, AC011473.1, SIGLECL1, ENSG00000268889, ZNF616, ENSG00000274892, ENSG00000268750, ZNF587B, ID2-AS1, ENSG00000223734, UBXN2A, WDCP, RNU6-936P, WDR43,
CLIP4, SLC30A6, SLC30A6-DT, ENSG00000230046, EIF2AK2, GEMIN6, DHX57, MORN2, SLC8A1, ENSG00000288992, RN7SL531P, TTC7A, PPP1R21, ENSG00000272663, STON1-GTF2A1L, RTN4, CCDC88A, ENSG00000289529, FAM161A, EHBP1, VPS54, LINC03050, SMANTIS, RNU6-105P, TET3,
MTHFD2, ENSG00000233155, LINC01293, RETSAT, CHMP3, RPIA, TSGA10, CNOT11, ENSG00000233639, POU3F3, AC012360.2, ENSG00000290119, ENSG00000240350, ENSG00000278962, AMANZI, LOC102723413, PTPN4, RAB6C, TANK, ENSG00000224467, PSMD14-DT, SCN1A, PHOSPHO2, CFAP210, ENSG00000213160,
CHN1, ATP5MC3, HOXD1, HAGLR, AC074286.1, NFE2L2, IFT70B, PJVK, CCDC141, NEMP2, NEMP2-DT, STK17B, RNY4P34, ENSG00000244301, CASP8, NOP58, CARF, WDR12, PARD3B, CMKLR2, ENSG00000288732, RPL37A, LOC100533848, TMBIM1, BCS1L,
ZNF142, AC009974.2, LOC124906119, AC093843.1, ENSG00000289018, ING5, SDCBP2, SDCBP2-AS1, AL050403.2, SPTLC3, AL035252.5, PDRG1, XKR7, PHF20, RNU4-40P, RBL1, AL136172.1, ACTR5, LPIN3, MYBL2, AL118522.1, STK4, PIGT, AL121888.1, AJ009632.2,
ENSG00000280432, RCAN1, CLDN14-AS1, ENSG00000289221, LOC105372802, ENSG00000205622, ENSG00000288266, UBASH3A, C21orf58, DGCR6L, AC007663.3, AC007663.4, RNY1P9, THAP7, THAP7-AS1, IGLL1, ENSG00000275609, ENSG00000231369, THOC5, SEC14L4, RN7SL20P, TPTEP2-CSNK1E, ENSG00000291015, NAGA, Z99716.2,
BIK, EFCAB6, EFCAB6-DT, RAB5A, C11orf98P3, NGLY1, OXSM, AC099535.2, RBMS3-AS2, TGFBR2, OSBPL10-AS1, GORASP1, TTC21A, LARS2, ENSG00000288724, QRICH1, ENSG00000290315, CISH, ENSG00000289504, PCBP4, SLMAP, KCTD6, AC112219.2, AC104435.2, SHQ1,
ROBO1, CGGBP1, RPS18P6, AC106719.1, ENSG00000285635, RPL24, DZIP3, TRAT1, DPPA2, BTLA, BOC, LINC00901, ENSG00000274732, TMEM39A, ENSG00000239523, MYLK, RN7SKP212, ASTE1, NUDT16L2P, NUDT16-DT, ENSG00000214283, SLC9A9, HPS3, LINC01998, SERP1,
SELENOT, AC117394.2, ENSG00000289885, LINC02877, ENSG00000242925, PPM1L, LINC02067, MTHFD2P7, NDUFB5, MRPL47, ENSG00000288698, LOC124900551, EIF4G1, EPHB3, AC112907.1, RPL39L, IL1RAP, ENSG00000271483, AC046143.2, LSG1, RN7SL434P, DLG1, PIGG, PCGF3-AS1, TMEM156,
APBB2, KCTD8, GNPDA2, LOC124900886, AC110611.1, ANKRD17-DT, EPGN, ODAPH, USO1, FAM47E, HSD17B11, PPM1K-DT, RNU6-1059P, EIF4E, AC019131.1, LAMTOR3, HADH, OSTC, NDST4, AC106892.1, ENSG00000291201, SPRY1, LARP1B, LOC101927259, JADE1,
RNU6-1214P, ENSG00000145391, AC112236.2, FREM3, ANAPC10, ABCE1, ENSG00000285713, ENSG00000249245, RAPGEF2, DDX60L, ENSG00000290017, LOC105377543, TENM3, CDKN2AIP, TRAPPC11, RWDD4, ENSG00000254233, FAM149A, LOC124900931, AC116351.2, MYO10, ENSG00000250767, RAD1, BRIX1, AIG1P1,
AC008964.1, PTGER4, ENSG00000251131, ANXA2R, ENSG00000286048, GZMA, DHX29, LNCBRM, CENPK, ENSG00000248884, ENSG00000249352, MRPS27, ZFYVE16, ENSG00000289317, RASA1, ENSG00000251348, GLRX, RN7SKP122, STARD4, DTWD2, MEGF10, MEGF10-DT, CDC42SE2, SAR1B, PITX1-AS1,
TGFBI, LRRTM2, PCDHA10, MIR5197, CSNK1A1, RPS14, MED7, LINC02159, LOC102546299, TENM2, AC008708.1, MIR3912, RNA5SP200, FAF2, RUFY1, SERPINB1, ENSG00000230570, SLC35B3, GCNT2, NEDD9, ENSG00000237786, RNF144B, CDKAL1, RIPOR2, H2BC6,
H3C5P, H2AC9P, H1-3, ZNF391, POLR1H, POLR1HASP, ENSG00000278773, PPP1R10, NELFE, SKIC2, VPS52, RPS18, LEMD2, SMIM29, SMIM29-AS1, DNAH8, ENSG00000236355, UBR2, CNPY3, ENSG00000287825, KLHDC3, MEA1, SRF, LOC105375070, HSP90AB1,
PLA2G7, TNFRSF21, RAB23, LOC124901508, OGFRL1, KHDC1, CGA, ENSG00000286691, TRAPPC3L, SERINC1, ENSG00000279114, NCOA7, NCOA7-AS1, EEF1DP5, SAMD3, AHI1, AHI1-DT, ARFGEF3, LOC100129554, HIVEP2, ENSG00000229017, UTRN, LOC124901426, DCPH1, SYNE1,
SNX9-AS1, EZR, EZR-AS1, PHF10, FAM120B, TBP, GPER1, GNA12, PFDN4P1, ENSG00000290673, DAGLB, MIOS, ENSG00000272894, ENSG00000271526, TMEM106B, MALSU1, ENSG00000214869, PLEKHA8, MIR550A2, MIR550B2, DPY19L2P1, SUGCT-AS1, INHBA, OGDH, FASTKD4,
RNF138P2, VOPP1, ENSG00000234716, ZNF92, ENSG00000225726, TMEM60, SEMA3E, AC002064.2, MTERF1, LOC112267986, ZBED8L, ZSCAN25, ENSG00000244490, MIR3666, ENSG00000226962, ENSG00000275359, ENSG00000277583, ANKRD7, CADPS2, LINC-PINT, LOC101928782, TMEM140, NUP205, TRIM24, SVOPL,
TRBV27, TMEM139, ENSG00000254091, AC011586.1, EBF2, LOC101929470, AC044849.1, LETM2, AC064807.4, RNU6ATAC32P, LINC03133, ENSG00000254119, ARMC1, RDH10-AS1, STAU2, CASC9, LINC01111, CHMP4C, LOC105375623, RPL34P18, ENSG00000270861, AP001330.5, LOC101927245, ATP6V1C1, AP003550.1,
SLC25A32, DCAF13, OXR1, TAF2, AP005717.2, ENSG00000271219, AC068228.3, FAM91A1, LINC00861, AC084116.1, SLA, ENSG00000283197, ENSG00000280326, AC109322.1, KIFC2, TMEM276-ZFTRAF1, TMEM276, RANBP6, ENSG00000237137, FOCAD-AS1, CDKN2A, CDKN2B-AS1, NFX1, UBE2R2-AS1, RN7SKP114,
CLTA, PABIR1, SMC5, LINC01504, H3P32, GNAQ, FRMD3-AS1, TUT7, BX470209.1, ENSG00000233081, ERCC6L2-AS1, TBC1D2, ENSG00000271086, ENSG00000286536, DELEC1, RC3H2, LRSAM1, RPL12, RN7SL560P, KYAT1, ENSG00000179082, LINC01503, AL353803.4, EXOSC2, SURF6,
CACFD1, RNU6ATAC, CLIC3, MT-ND6, MT-CYB, MT-TE, CD99, PIGA, PDHA1, SH3KBP1, BCOR, HDAC6, SLC35A2, ATRX, ITM2A, ARL13A, NRK, AIFM1, AL139234.1, ENSG00000225400, AL683813.1, RBMX, AFF2, AC002368.1, IKBKG,
IL9R, TNFRSF14, ENSG00000238164, H6PD, ENSG00000280113, AL357140.4, RNU6-37P, DDI2, LINC01654, ECE1, USP48, CNR2, ENSG00000288982, SRRM1, MIR4425, ENSG00000259984, ENSG00000289452, SNHG12, SNORA44, SNORA16A, SNRNP40, DCDC2B, LOC130932201, ENSG00000215893, TTC39A,
OSBPL9, PDCL3P6, ENSG00000230953, LRP8, ENSG00000225675, ACOT11, LINC01753, ENSG00000260971, AL592431.2, NFIA, CRYZ, ENSG00000230863, SNORD45C, PIGK, ENSG00000289212, ZZZ3, ENSG00000213561, ENSG00000271576, GBP3, ENSG00000284637, DIPK1A, TRMT13, SASS6, RNPC3, RNPC3-DT,
ENSG00000270976, TMEM167B, TMEM167B-DT, SARS1, GNAI3, ENSG00000290117, CYMP-AS1, CEPT1, DRAM2, WDR77, ATP5PB, CAPZA1, AL049825.1, ATP1A1-AS1, WDR3, GDAP2, REG4, RNVU1-8, PRKAB2, ENSG00000180867, AC242426.2, RNVU1-3, BOLA1, BNIPL, CDC42SE1,
LYSMD1, ENSG00000163156, TUFT1, AL365436.2, SNX27, THEM4, FLG-AS1, MIR4258, LINC02772, AL138899.1, OR10T2, UHMK1, TADA1, Z99943.1, DCAF6, RN7SL333P, FMO1, FMO4, PRRC2C, Z97198.1, KLHL20, ZBTB37, MRPS14, RPS29P4, ABL2,
ENSG00000290066, TPR, ODR4, ENSG00000229989, NR5A2, CAMSAP2, ASCL5, ENSG00000234678, UBE2T, SNRPE, RNA5SP74, NFASC, C4BPB, ENSG00000203709, ENSG00000231648, HHAT, LOC124900425, AC099066.1, RPS3AP7, RNA5S17, NUP133, ENSG00000223635, MAP10, LYST, FMN2,
RNU1-132P, AL591848.3, LARP4B, WDR37, LINC00707, AC044784.1, APBB1IP, RNU2-24P, ACBD5, AL160291.1, AL355501.1, ITGB1-DT, HSD17B7P2, CSGALNACT2, CSGALNACT2-DT, AL353801.1, RASSF4, TMEM72-AS1, AL353801.3, ERCC6, AC026391.1, ENSG00000122872, ENSG00000233643, PBLD, UNC5B,
ENSG00000289592, AL513185.1, P4HA1, NUDT13, USP54, POFUT4, ENSG00000279689, STAMBPL1, IFIT2, LOC124902477, AL358613.2, BLNK, MORN4, SLC25A28, COX15, CUTC, ENSG00000285932, OGA, KCNIP2-AS1, CUEDC2, AL121929.1, ENSG00000271353, PHACTR2P1, WDR11, WDR11-DT,
TACC2, LINC02641, MKI67, SIGIRR, CDHR5, TSSC2, HBD, ARFIP2, TIMM10B, ENSG00000283977, COX6CP5, EIF3F, TMEM41B, ZNF143, LINC02709, LOC124902629, ENSG00000289919, ENSG00000254957, AC124276.1, ENSG00000240454, NAV2, FANCF, BBOX1, DEPDC7, CSTF3,
CSTF3-DT, SLC1A2-AS1, TTC17, AC087276.2, ZNF408, ARHGAP1, KF459542.1, FAM111A, ENSG00000255139, OR10V1, AP000640.1, STX3, RTN3, FERMT3, ATG2A, ZNHIT2, AP003068.3, ENSG00000278952, ENSG00000279093, AP001107.3, TOP6BL, LINC02747, AP000879.1, RNU7-105P, LOC100419713,
MRPL48, ARRB1, AAMDC, ENSG00000288853, ENSG00000255014, CTSC, ENSG00000279056, ENSG00000280379, TAF1D, BKGD, ENSG00000284057, ENSG00000270578, SESN3, MAML2, TMEM123, TMEM123-DT, RNU4-55P, AASDHPPT, KBTBD3, FDX1, MIR34BHG, RBM7, C11orf71, ENSG00000255663, BUD13-DT,
SIDT2, BACE1-AS, AP001267.2, LOC124900316, POU2F3, ENSG00000254735, ACRV1, AP000821.1, FOXRED1, SRPRA, DCPS, TIRAP-AS1, ENSG00000257271, ENSG00000255369, CACNA2D4, ENSG00000236908, ENSG00000256969, NCAPD2, MRPL51, CHD4, ENSG00000285238, CDCA3, TPI1, LRRC23, CLEC4C,
M6PR, CLEC2B, KLRF2, LINC02366, RNU7-60P, MANSC1, GPRC5D-AS1, LOC105369668, WBP11, C12orf60, PLEKHA5, RECQL, GOLT1B, ENSG00000290042, PPFIBP1, AC009320.1, IPO8, AC048344.4, RNA5SP360, AC008083.4, DDX23, SPATS2, TMBIM6, BIN2, KRT8,
HOXC-AS2, ENSG00000289854, OR6C3, OR6U2P, RAB5B, MYL6B, LOC128125814, CTDSP2, SLC16A7, IL22, RAP1B, ENSG00000289173, MYRFL, FAABTP, RNU6-1012P, ENSG00000257564, AC068993.2, SYT1, LOC100287355, ENSG00000279939, ENSG00000258290, BTG1, TMCC3, ENSG00000273570, MIR4495
